Set: e12
Species: Homo sapiens
Database: Harmonizome dataset GeneRIF Biological Term Annotations
Set type: biological term
Association: gene-biological term associations from literature-supported statements describing functions of genes
Measurement: association by literature curation

Genes (13):
TCF4 XPO7 TG TAL1 PIAS4 LMO2 ID1 RANBP17 ELSPBP1 TCF3 LDB1 MYOD1 NR0B2
